Pathway: Reversible hydration of carbon dioxide
Species: Rattus norvegicus
Database: Reactome, Enrichment Map gene sets
Identifier: R-RNO-1475029.1
Note: members projected from human orthologs

Genes (12):
- Ca1 (carbonic anhydrase 1)
- Ca12 (carbonic anhydrase 12)
- Ca13 (carbonic anhydrase 13)
- Ca14 (carbonic anhydrase 14)
- Ca2 (carbonic anhydrase 2)
- Ca3 (carbonic anhydrase 3)
- Ca4 (carbonic anhydrase 4)
- Ca5a (carbonic anhydrase 5A)
- Ca5b (carbonic anhydrase 5B)
- Ca6 (carbonic anhydrase 6)
- Ca7 (carbonic anhydrase 7)
- Ca9 (carbonic anhydrase 9)
